Organism: Mus musculus
Source: miEAA, GO Annotations indirect mature

microRNAs (2):
mmu-let-7b-5p, mmu-miR-301b-3p

microRNA set: BRISC complex (GO:0070552)
